Disease: Fibrillation
Species: Homo sapiens
Database: DisGeNET, all sources
UMLS: C0232197
Class: Disease or Syndrome

Score 0.1 to 0.3 (4):
- ALB (albumin)
- IAPP (islet amyloid polypeptide)
- LYZ (lysozyme)
- SNCA (synuclein alpha)

Score below 0.1, mostly text-mined (114):
SOD1, PRNP, ACHE, SNCB, CYLD, IGFALS, MMP9, TTR, ITM2B, TARDBP, TNMD, MFT2, GJA5, MAPT, OXA1L, SCN5A, SNCG, LOC102723971, AFM, AGT, BIRC3, APP, ARSA, STS, BAX,
BCHE, C4BPA, C4BPB, CA2, CALCA, CALR, CD44, CHUK, CPB1, CRYBB2, CRYGD, CST3, CSTB, CTSK, FMOD, FUS, GATA6, GCG, GJA1, GLP1R, HTT, HGD, HIF1A, HMGB1, HSPA4,
HSPA5, HSPD1, IGF1, IL1A, IL1B, IL10, KCNE1, KCNH2, KCNQ1, LECT2, MFGE8, ATXN3, MMP10, MMP13, RNR2, NGFR, NPY, PAEP, PCNA, PTPRN, ROS1, RYR2, S100A8, SAA1, SCN4A,
SRSF2, PMEL, SOX9, CRIPTO3, TGFB3, TIA1, TNF, HSP90B1, VEGFA, TRPV1, XK, DYSF, SUCLA2, SDC3, MAGI2, WDR1, PDCD6IP, ABI2, SCGN, SDS, NLRP1, ARL6IP1, MLC1, PCSK1N, PYCARD,
SYCP3, HSPA14, PRKAG2, TRPV6, CD248, EHMT1, PHF6, LYZL4, ACTRT1, DAB2IP, RESP18, MIR27B, ZGLP1, LINC01672
